Phenotype: decreased keratohyalin granule number
Species: Mus musculus
Database: Mouse Genome Informatics, Mammalian Phenotype annotations of single-gene genotypes
Description: reduced number of the irregularly shaped basophilic granules in the cells of the stratum granulosum of the epidermis that may play a role in keratinization and barrier function
Identifier: MP:0009605
Synonyms: decreased keratohyaline granule number; reduced keratohyalin granule number; reduced keratohyaline granule number
Parent terms: is a abnormal keratohyalin granule morphology
Child terms with annotated genes: absent keratohyalin granules (3)

Genes whose perturbation gives this phenotype (7):
- Kprp (keratinocyte expressed, proline-rich): Kprp<tm1Msug>/Kprp<+> PMID:30905808
- Flg (filaggrin): Flg<tm1Amag>/Flg<tm1Amag> PMID:22409988
- Ppara (peroxisome proliferator activated receptor alpha): Ppara<tm1Gonz>/Ppara<tm1Gonz> PMID:10951268
- Dmkn (dermokine): Dmkn<tm1Jonca>/Dmkn<tm1Jonca> PMID:24794495
- Nin (ninein): Nin<tm1d(EUCOMM)Hmgu>/Nin<tm1d(EUCOMM)Hmgu> PMID:30923192
- Ube2w (ubiquitin-conjugating enzyme E2W (putative)): Ube2w<tm1d(EUCOMM)Wtsi>/Ube2w<tm1d(EUCOMM)Wtsi> PMID:26601958
- Pnpla1 (patatin-like phospholipase domain containing 1): Pnpla1<tm1Murm>/Pnpla1<tm1Murm> PMID:28248300; Pnpla1<tm1a(KOMP)Wtsi>/Pnpla1<tm1a(KOMP)Wtsi> PMID:28369476

Further genes annotated to more specific terms (3):
- Cyp26b1 (cytochrome P450, family 26, subfamily b, polypeptide 1)
- Fbxo11 (F-box protein 11)
- Mapk8 (mitogen-activated protein kinase 8)
